Organism: Danio rerio
Source: Alliance of Genome Resources disease annotations
Evidence codes: IEA electronic annotation; TAS traceable author statement

Associated genes (2):
- pcdh15a (protocadherin-related 15a): implicated via orthology, IEA based on PCDH15 (Hsa), Pcdh15 (Mmu)
- pcdh15b (protocadherin-related 15b): implicated, TAS (uot14) PMID:34668518; TAS (uot15) PMID:34668518 | implicated via orthology, IEA based on PCDH15 (Hsa), Pcdh15 (Mmu)

Disease: Usher syndrome type 1F
An Usher syndrome type 1 that has material basis in caused by homozygous or compound heterozygous mutation in the PCDH15 gene on chromosome 10q.
Identifier: DOID:0110832
Synonyms: USH1F; Usher syndrome type IF
Parent terms: is a Usher syndrome type 1
